positive regulation of microtubule motor activity (GO:2000576)
Caenorhabditis elegans, WormEnrichr library Coexpression Predicted GO Biological Process 2018

Set type: genes predicted for the term from their co-expression with genes already linked to it

Genes (200):
abts-4, acr-19, acr-7, AH9.4, aps-1, aps-2, arch-1, asp-16, atat-2, B0024.3, B0285.6, B0563.7, blos-4, bud-31, C01A2.4, C01C4.3, C07H6.2, C14B9.10, C31H5.1, C37C3.12, C38C3.4, cal-1, cal-2, cal-4, cal-8,
calf-1, casy-1, cdkl-1, cex-1, cex-2, cfap-20, cka-2, ckk-1, cmk-1, cox-6A, cpx-1, cri-2, ctsa-3.2, cuc-1, cyp-33C12, cyp-33C6, dcs-1, dhfr-1, dlc-2, dlc-3, dnj-9, dop-1, dph-3, dsc-1, E02A10.3,
egl-17, elt-4, F11E6.6, F13D11.3, F26D11.1, F36F2.1, F37F2.2, F40F9.10, F53A9.8, F54B8.4, F54F7.10, F55C10.5, F59A7.2, fis-2, flp-10, flp-16, flp-21, flp-22, glc-4, gnrr-3, gpa-1, gpa-14, gpa-7, gpc-1, gpx-1,
gst-43, gstk-2, hen-1, hlh-17, hlh-8, hsb-1, hst-3.1, ifta-1, immp-1, ins-17, ins-18, iscu-1, K03A1.4, lev-1, lgc-30, lgc-41, lgc-53, lgc-57, lgg-3, lin-39, lite-1, lsm-6, lsm-7, lsm-8, mab-5,
mai-1, mdt-31, moc-6, mod-5, mps-1, mrpl-55, mrps-12, mrps-17, mutd-1, ncs-1, ndub-3, ndx-4, ndx-8, nlp-1, nlp-7, nphp-4, npr-1, npr-22, npr-27, odr-2, pag-3, pbo-5, pfn-3, phaf-1, phip-1,
phy-3, plpr-1, pqn-68, ptps-1, pxl-1, R07E4.3, rab-19, rab-37, ras-1, rgef-1, rgs-3, ric-4, rnt-1, rpb-9, rpl-34, rsl-24D1, scrm-2, sdhd-1, sel-7, serp-1.2, sftb-6, sftd-3, sid-5, skr-3, slc-17.1,
snb-1, snr-5, snr-6, snt-3, snt-6, sod-4, sox-3, spp-3, srh-149, srh-271, srh-276, srh-279, srh-297, srh-59, sro-1, stg-1, stn-1, sulp-3, sup-18, swt-2, T07A9.12, T23G4.2, tag-243, tin-13, tin-9.1,
tmem-218, tppp-1, trx-4, ttr-21, twk-14, twk-21, twk-23, twk-24, twk-26, twk-45, twk-7, tyra-2, ubl-5, unc-4, unc-75, vamp-8, W04C9.2, W05B10.4, Y37B11A.3, Y37D8A.25, Y39B6A.3, Y39B6A.34, Y50D4B.6, ZC8.6, ZK512.4
